keratinocyte proliferation (GO:0043616)
Rattus norvegicus, miEAA, GO Annotations indirect mature

microRNAs (4):
- rno-miR-429
- rno-miR-200c-3p
- rno-miR-200a-3p
- rno-miR-200b-3p
